GAD Gene-Disease Associations
Organism: Homo sapiens
Source: Harmonizome
Gene-disease associations curated from genetic association studies

ACE, AGT, AGTR1, NOS3 (esophageal varices)
IL4 (asthma; ige; disease cluster belonging to disease group immune (Genetic Association Database))
TERC, TERT (bone marrow diseases; syndrome; disease cluster belonging to disease group unknown (Genetic Association Database))
CAPN10 (insulin resistance; metabolic syndrome x; polycystic ovary syndrome; disease cluster belonging to disease group metabolic (Genetic Association Database))
FZD4 (eye diseases; retinal diseases; disease cluster belonging to disease group vision (Genetic Association Database))
IL15 (neoplasm, residual; precursor cell lymphoblastic leukemia-lymphoma; recurrence; disease cluster belonging to disease group unknown (Genetic Association Database))
CYP1A1, GSTM1, GSTP1, GSTT1, NAT1, NAT2 (cleft lip; cleft palate; congenital abnormalities; disease cluster belonging to disease group developmental (Genetic Association Database))
MT-TK, MT-TL1 (melas syndrome; merrf syndrome; disease cluster belonging to disease group neurological (Genetic Association Database))
HLA-DRB1 (fibrosis; hepatitis c, chronic; liver diseases; disease cluster belonging to disease group unknown (Genetic Association Database))
NR0B2 (insulin; obesity; birth weight; disease cluster belonging to disease group metabolic (Genetic Association Database))
F7, ITGB3 (intracranial embolism; migraine disorders; thrombophilia; disease cluster belonging to disease group cardiovascular (Genetic Association Database))
GLI1, GSTM1, GSTP1, GSTT1, PTCH1 (carcinoma, basal cell; skin neoplasms; disease cluster belonging to disease group cancer (Genetic Association Database))
ACE (coronary artery plaque calcification; disease cluster belonging to disease group cardiovascular (Genetic Association Database))
APOE (blood lipids and maximal oxygen uptake; disease cluster belonging to disease group metabolic (Genetic Association Database))
PLAU (late-onset alzheimer's disease; disease cluster belonging to disease group neurological (Genetic Association Database))
MTHFR (apoplexy; hyperhomocysteinemia; stroke; disease cluster belonging to disease group cardiovascular (Genetic Association Database))
CCR5 (acquired immunodeficiency syndrome; chromosome deletion; hiv infections; [x]human immunodeficiency virus disease; disease cluster belonging to disease group infection (Genetic Association Database))
GJA1, GJB2, GJB6 (non-syndromic deafness; An auditory system disease that is associated with permanent hearing loss caused by damage to structures in the inner ear and/or the middle ear, which is not associated with other signs and symptoms. (Human Disease Ontology, DOID_0050563))
APOA1, F2, F5 (stroke, ischemic; stroke, hemorrhagic; disease cluster belonging to disease group cardiovascular (Genetic Association Database))
DPYD (dihydropyrimidine dehydrogenase deficiency; A purine-pyrimidine metabolic disorder that is an autosomal recessive metabolic disorder in which there is absent or significantly decreased activity of dihydropyrimidine dehydrogenase, an enzyme involved in the metabolism of uracil and thymine. (Human Disease Ontology, DOID_14218))
GNE (distal myopathies; myositis, inclusion body; disease cluster belonging to disease group unknown (Genetic Association Database))
F2 (angina pectoris; apoplexy; cardiovascular diseases; diabetes mellitus; hyperlipidemias; hypertension; myocardial infarction; obesity; stroke; disease cluster belonging to disease group cardiovascular (Genetic Association Database))
MTHFR, TYMS (esophageal neoplasms; folic acid deficiency; gastrointestinal neoplasms; oesophageal neoplasm; disease cluster belonging to disease group cancer (Genetic Association Database))
ACE (cough; coughing; hypertension; nephritis; disease cluster belonging to disease group unknown (Genetic Association Database))
HMBS (porphyria, acute intermittent (aip); disease cluster belonging to disease group hematological (Genetic Association Database))
CYP27B1, PTPN22 (addison's disease; graves' disease; disease cluster belonging to disease group immune (Genetic Association Database))
JAK2 (thrombocythemia, essential; thrombosis; disease cluster belonging to disease group unknown (Genetic Association Database))
MTHFR (osteoporosis; osteoporosis, postmenopausal; disease cluster belonging to disease group metabolic (Genetic Association Database))
IL13 (asthma; dermatitis, atopic; egg hypersensitivity; food hypersensitivity; disease cluster belonging to disease group immune (Genetic Association Database))
APOE (altered brain levels of apolipoprotein e; disease cluster belonging to disease group other (Genetic Association Database))
